# Perinuclear region of cytoplasm

Organism: Homo sapiens
Source: Enrichr library Jensen COMPARTMENTS
Set type: proteins located in a subcellular compartment
Resource: http://compartments.jensenlab.org/

Genes (626):
AANAT, ABCA1, ABCD1, ABL1, ACHE, ACKR3, ACSL3, ACTN4, ADAM10, ADCY10, AGGF1, AGTR2, AIF1, AIFM1, AKAP13, AKAP4, AKAP6, AKR1B1, ALDH1A2, ALG2, AMBRA1, AMFR, ANGEL1, ANKRD13C, ANP32A,
ANXA2, ANXA4, ANXA6, APBA1, APBA3, APBB1, APC2, APEX1, APLN, APLP1, APOD, APP, ARF1, ARF3, ARF5, ARFGEF1, ARFGEF2, ARHGAP1, ARHGAP10, ASPSCR1, ATN1, ATP2A1, ATP2A2, ATP7A, ATP9A,
ATP9B, ATRAID, ATXN10, ATXN2, AURKA, AXIN1, AZIN2, BAG5, BCAP31, BCL10, BCL3, BDNF, BICD1, BNIP2, BPTF, BRSK2, BSPRY, BTK, BUB1B, CA4, CABP1, CABP2, CABP7, CALCOCO2, CALN1,
CALR, CAMK2D, CAPN2, CAPN6, CASC3, CAV1, CAV2, CBL, CCAR1, CCDC78, CCIN, CCN2, CCNT2, CCR2, CD2AP, CD34, CDC20, CDC25C, CDC5L, CDH1, CDH13, CDK2AP1, CDK4, CDK5R1, CDK5RAP2,
CDK7, CDKN1A, CDKN3, CENPF, CEP250, CEP43, CHERP, CHGA, CHI3L1, CHODL, CIB1, CIDEB, CKAP4, CLIC1, CLIC4, CLINT1, CLN5, CLU, CMYA5, CNP, COBL, COPS5, COPS8, CORO1B, CSF1,
CSNK1D, CST3, CTIF, CTLA4, CTNNB1, CTSB, CUL7, CX3CR1, CYB5R4, CYBA, CYBB, CYFIP1, CYFIP2, CYLC1, CYLC2, CYLD, DAB1, DAOA, DBI, DCTN3, DCUN1D3, DDX4, DEF6, DEPDC5, DGAT2,
DGKI, DISC1, DLG1, DMTN, DNAJA1, DNAJB6, DNM1L, DNM2, DNM3, DOCK6, DOK1, DYNC1I1, ECE1, EGFR, EHD2, EHD3, EHD4, EIF2AK2, EIF2AK3, EIF3G, EIF4A2, EIF4E, EIF4H, EML1, ENPP3,
EPHA5, EPN3, ERBB2, EZR, FAF1, FAM168B, FASLG, FAT1, FBXL5, FBXW8, FKBP4, FLNA, FLOT2, FLRT1, FMN2, FMR1, FUS, FXR1, FZD5, FZD9, GABARAP, GAD2, GAK, GALNT1, GALNT2,
GALNT3, GALNT4, GALNT6, GAPDH, GBP2, GBP3, GBP4, GDPD5, GGT2P, GLB1, GNAS, GNB2, GOLGA1, GPER1, GSDMA, GSK3B, GTPBP4, HCN4, HCRT, HDAC6, HECTD3, HEPH, HERC5, HFE, HHATL,
HIF1AN, HIP1R, HMGB2, HMGCLL1, HMOX1, HRAS, HRNR, HSP90AA1, HSP90B1, HSPA1A, HYAL2, IGF2BP1, IGF2R, INF2, INHBA, INHBB, INPP5K, IRAG1, ITGA2, ITGA3, ITGB1, ITGB1BP1, ITM2C, KAT5, KCNA5,
KCNH1, KCNH2, KCNS1, KCNS2, KIF20B, KIF5A, KIF5B, KIRREL1, KLHL20, KPTN, KRT18, LAMB1, LAMC2, LAMP1, LAMP2, LAMP3, LCE1D, LDB3, LIMS1, LMNA, LMTK1, LMTK2, LNPEP, LPXN, LRAT,
LRPPRC, LYN, M6PR, MAD2L1, MAEL, MAF1, MAGEE1, MAGI2, MALT1, MAP1S, MAP2K2, MAP3K4, MAP6, MAP7, MAPK8IP1, MAPRE3, MCM3, MEIS2, MEX3D, MLC1, MLPH, MMD2, MOB2, MOB4, MOBP,
MOSPD1, MRFAP1, MS4A3, MSN, MT1A, MT1B, MT1E, MT1F, MT1G, MT1H, MT1M, MT1X, MT2A, MT3, MTDH, MTMR14, MTPN, MVP, MX1, MYO16, MYO1B, MYO6, MYO9B, MYRIP, NANOS1,
NANOS2, NANOS3, NCS1, NDFIP1, NDFIP2, NDOR1, NDRG1, NDRG2, NEDD4, NELL1, NEURL1, NF2, NFKBIE, NHERF1, NHLRC1, NME1, NME1-NME2, NME2, NMRAL1, NOCT, NOS1, NOS1AP, NOS2, NOX4, NPC1,
NPPA, NRBP1, NXT2, OAS2, OBSL1, ODC1, OLFM4, OPTN, OSBP, OSBPL3, OSBPL6, OSBPL7, P2RX4, PACSIN1, PAFAH1B1, PAK2, PAM, PARK7, PATJ, PCLAF, PCSK9, PDE2A, PDE4A, PDE9A, PER2,
PHEX, PI4KB, PICALM, PICK1, PIK3R1, PIKFYVE, PINK1, PKHD1, PKN2, PKN3, PKP4, PLA2G2A, PLA2G5, PLAAT3, PLCZ1, PLD1, PLEKHF1, PLEKHG5, PLN, PLVAP, PNPLA8, PPARG, PPIB, PPM1F, PPP1R13B,
PPP1R16B, PRDX5, PREX1, PRKACB, PRKAR2B, PRKCA, PRKCD, PRKCE, PRKCG, PRKCZ, PRKN, PRKRA, PSEN2, PSMF1, PSTPIP1, PTCH1, PTGDS, PTGES, PTGES2, PTK2B, PTN, PTOV1, PTPN22, PTPRM, PTPRR,
PUM2, RAB11A, RAB11FIP4, RAB14, RAB15, RAB29, RAB34, RAB3B, RAB3C, RAB40B, RAB40C, RAB4A, RAB4B, RAB4BP, RAB8B, RAC3, RACK1, RAD51, RAD51C, RANBP2, RANGAP1, RAP1A, RAP1GAP2, RAPGEF2, RARA,
RASA2, RASD1, RASEF, RASGRP3, RASIP1, REP15, RHBDD2, RHPN2, RNF128, RNF207, ROS1, RPS6, RPS6KB1, RTRAF, RYR3, S100A13, S100A14, S100A4, S100A6, S100B, SCYL2, SEC23A, SEC23B, SEC24A, SEC24B,
SEC24C, SEC24D, SEC31A, SELE, SELENOM, SEPTIN12, SEPTIN2, SEPTIN9, SERBP1, SERHL2, SERINC3, SERINC5, SERPINF1, SET, SEZ6, SH3RF1, SHTN1, SIPA1, SIRT2, SLC11A2, SLC17A3, SLC2A10, SLC2A12, SLC2A4, SLC30A7,
SLC34A1, SLC39A12, SLC39A13, SLC8A3, SLC9A1, SLIRP, SLK, SNAP25, SNAP47, SNAPIN, SNCA, SNCG, SNF8, SORBS2, SORT1, SPAG9, SPAST, SPATA32, SPINK5, SPIRE1, SPIRE2, SPMIP6, SPP1, SRC, SRCAP,
SRD5A1, SRFBP1, STAT1, STBD1, STC2, STING1, STK16, STK26, STK33, STMN2, STOM, STX10, STX16, STX4, STX6, STX7, STX8, SYNC, SYT4, SYT5, SYT6, TAF10, TAF8, TAMALIN, TARBP2,
TENM1, TF, TFRC, TGFA, THBS3, TLK2, TLR4, TMEM100, TMEM184A, TMEM192, TNFRSF1B, TNFSF12, TNFSF13B, TNKS2, TOLLIP, TP53BP2, TPD52, TPD52L1, TPD52L2, TPPP, TRA2B, TRAF4, TRAF6, TRAIP, TRAPPC2,
TRAPPC2B, TRAPPC2L, TRIAP1, TRIM37, TRIM68, TRIP10, TRPC7, TSC1, TSC2, TSNAX, TSNAXIP1, TSPAN1, TSTD1, TWF1, TWF2, TYR, UBQLN1, UBQLN4, UCMA, UNC45A, UPF2, USO1, USP2, USP20, USP33,
VAMP2, VAMP5, VAMP7, VAMP8, VCP, VPS33A, VPS33B, VPS4A, VPS52, VPS53, VPS54, VTI1A, VTI1B, WBP2NL, WDR44, WRNIP1, WWC1, XRCC3, YBX3, YWHAB, ZFTRAF1, ZFYVE1, ZNF35, ZNF675, ZP3,
ZPR1
